NADH pyrophosphatase activity
Sus scrofa, Gene Ontology annotations

Catalysis of the reaction: NADH + H2O = AMP + NMNH + 2 H+.

Identifier: GO:0035529
Synonyms: NADH diphosphatase activity; NADH pyrophosphohydrolase activity
Parent terms: is a dinucleotide phosphatase activity
Aspect: molecular function
Evidence codes: IBA biological aspect of ancestor; IEA electronic annotation

Genes annotated directly (5):
- NUDT12 (nudix hydrolase 12): enables, IBA; IEA
- NUDT17 (nudix hydrolase 17): enables, IBA
- FLAD1 (flavin adenine dinucleotide synthetase 1): enables, IEA
- NUDT6 (nudix hydrolase 6): enables, IBA; IEA
- SELENOO (selenoprotein O): enables, IEA
